TG(15:0/22:6(4Z,7Z,10Z,13Z,16Z,19Z)/22:2(13Z,16Z))
Homo sapiens, Harmonizome dataset HMDB Metabolites of Enzymes

Link: http://www.hmdb.ca/metabolites/HMDB43791
Set type: metabolite
Association: protein-metabolite associations by manual literature curation
Measurement: association by literature curation

Genes (34):
APOA1 APOA4 APOA5 APOB APOC3 APOE CD36 CEL CES1 CETP CPT1A CPT1B CPT2 DGAT1 DGAT2 LIPA LIPC LIPE LIPF LIPG LPL MGLL MOGAT1 MOGAT2 MOGAT3
MTTP P4HB PLB1 PNLIP PNLIPRP1 PNLIPRP2 PNPLA3 PNPLA4 SLC27A1
